Relations of Homo sapiens PMEL in curated interaction databases, through Pathway Commons

PMEL interacts with ABCA3 (IntAct/BioGRID) [PMID 28514442]; AHCTF1 (BioGRID) [PMID 33961781]; ANTXR1 (IntAct/BioGRID) [PMID 28514442, 33961781]; AP3S1 (IntAct/BioGRID) [PMID 28514442]; ARL8B (IntAct/BioGRID) [PMID 28514442]; ATP1A3 (BioGRID) [PMID 33961781]; ATP2A3 (IntAct/BioGRID) [PMID 28514442, 33961781]; CAPZA2 (BioGRID) [PMID 33961781]; CGRRF1 (IntAct/BioGRID) [PMID 28514442, 33961781]; CLCN7 (IntAct/BioGRID) [PMID 28514442, 33961781]; CMTM6 (IntAct/BioGRID) [PMID 28514442, 33961781]; DAGLB (IntAct/BioGRID) [PMID 28514442, 33961781]; DENND6A (IntAct/BioGRID) [PMID 28514442, 33961781]; DNAJC30 (IntAct/BioGRID) [PMID 28514442, 33961781]; DPH1 (BioGRID) [PMID 33961781]; EZH2 (BioGRID) [PMID 36517590]; FOXN3 (BioGRID) [PMID 33961781]; GALNT11 (BioGRID) [PMID 33961781]; GK (IntAct/BioGRID) [PMID 28514442, 33961781]; GSKIP (BioGRID) [PMID 33961781]; GTPBP2 (IntAct/BioGRID) [PMID 28514442, 33961781]; GUSB (IntAct/BioGRID) [PMID 28514442, 33961781]; HARS2 (IntAct/BioGRID) [PMID 28514442]; HERC2 (BioGRID) [PMID 29511261]; HLA-A (BIND) [PMID 15814707].
PMEL interacts with HNF4A (BIND) [PMID 14988562]; INTS4 (IntAct/BioGRID) [PMID 28514442, 33961781]; INTS7 (IntAct/BioGRID) [PMID 28514442, 33961781]; MAD2L2 (IntAct/BioGRID) [PMID 28514442]; MAN1A2 (IntAct/BioGRID) [PMID 28514442, 33961781]; MFSD12 (IntAct/BioGRID) [PMID 28514442, 33961781]; MT-ND1 (IntAct/BioGRID) [PMID 28514442, 33961781]; MTNAP1 (IntAct/BioGRID) [PMID 28514442, 33961781]; NOCT (IntAct/BioGRID) [PMID 28514442, 33961781]; ODF2 (IntAct) [PMID 35709258]; ONECUT1 (BIND) [PMID 14988562]; PEMT (BioGRID) [PMID 33961781]; PIGQ (IntAct/BioGRID) [PMID 28514442, 33961781]; PTPRD (IntAct/BioGRID) [PMID 28514442, 33961781]; RAB39B (IntAct/BioGRID) [PMID 28514442, 33961781]; RBM15 (IntAct/BioGRID) [PMID 28514442, 33961781]; RDH11 (IntAct/BioGRID) [PMID 28514442, 33961781]; RETSAT (IntAct/BioGRID) [PMID 28514442, 33961781]; RPTOR (IntAct/BioGRID) [PMID 28514442]; RSPRY1 (IntAct/BioGRID) [PMID 28514442, 33961781]; SERPINE2 (IntAct/BioGRID) [PMID 28514442, 33961781]; SLC22A18 (IntAct/BioGRID) [PMID 28514442]; SLC25A14 (BioGRID) [PMID 33961781]; SLC25A6 (IntAct/BioGRID) [PMID 28514442]; SLC26A2 (IntAct/BioGRID) [PMID 28514442].
PMEL interacts with SLC26A6 (IntAct/BioGRID) [PMID 28514442]; SLC27A6 (IntAct/BioGRID) [PMID 28514442, 33961781]; SLC30A6 (IntAct/BioGRID) [PMID 28514442]; SLC39A11 (IntAct/BioGRID) [PMID 28514442]; SLC39A3 (IntAct/BioGRID) [PMID 28514442]; SNX14 (IntAct/BioGRID) [PMID 28514442]; SPDL1 (IntAct/BioGRID) [PMID 28514442, 33961781]; STARD3 (IntAct/BioGRID) [PMID 28514442, 33961781]; TMEM39B (IntAct/BioGRID) [PMID 28514442]; TMTC4 (IntAct/BioGRID) [PMID 28514442, 33961781]; TPCN1 (IntAct/BioGRID) [PMID 28514442, 33961781]; TYK2 (IntAct/BioGRID) [PMID 28514442, 33961781]; TYW1 (IntAct/BioGRID) [PMID 28514442]; UBR5 (BioGRID) [PMID 31365120]; ZNF146 (IntAct/BioGRID) [PMID 28514442, 33961781].